TAL1 (TAL bHLH transcription factor 1, erythroid differentiation factor)
Homo sapiens, ChEA3 tissue library, lung

Content: genes co-expressed with the factor in samples of this tissue

Co-expressed genes (300):
GUCY1B1, AKAP19, CAVIN2, RP3-370M22.8, SELP, PF4, GP1BA, RGS18, P2RY12, PRKAR2B, MPIG6B, SNAP23, CMTM5, GNAZ, DAPP1, CXCR2P1, MED12L, DNM3, MFAP3L, HEMGN, SH3BGRL2, LIMS1, GFI1B, RP11-578F21.9, ALOX12,
ITGA2B, HBQ1, CPNE5, FAXDC2, RUFY1, TUBB1, TRIM58, RGS6, RP11-1180F24.1, AC007906.1, XK, GNG11, MARCHF2, SLFN14, P2RX1, DYTN, TNNC2, CLEC1B, SNCA, BEND2, GASK1A, PPBPP2, CCDC175, PIP4P2, NFE2,
ANKRD55, PVALB, RSPH14, ARHGAP6, ITGB3, MAX, HACD4, CFAP161, MINDY1, FRMD3, MORC1, GLYATL1P1, AP000705.8, PARVB, SLC18A2, MLH3, ACRBP, BANK1, GP5, STON2, RP11-142C4.5, GP6, NAT8B, METTL21EP, MTFR1L,
RGS10, EGF, MIR1199, ENKUR, SLC24A3, PLEKHA8P1, PLA2G12A, ZNF271P, PTP4A2P2, AGBL5, TSPAN33, OST4, CHRNA2, GRAP2, MPL, EFHC2, RRM2P3, TLK1, TMEM40, KIF2A, MTURN, KIF28P, AVPR1A, NT5M, SVIP,
SNN, MAP3K7CL, GGTA1P, CABP5, TMEM91, TM6SF1, TREML1, ZNF185, LYPLAL1, ELOVL7, DMTN, LY6G6F, ARL15, DDX11L2, GATA1, GLYATL1P2, GPR55, RNF11, WHAMMP2, PCP2, SCGB1C2, CA2, AQP10, NT5C3A, GMPR,
STMP1, MPP1, CCT6A3P, PF4V1, DDX11L9, DDX11L1, GNG8, PPBP, SH3BGRL, LY6G6E, ARHGAP18, SCGB1C1, CAMTA1, SMIM5, RAB37, PGRMC1, THEM5, CETP, TSPAN18, EMC3, PXT1, LGALSL, TMEM140, CNST, TUBA8,
SPX, MFSD2B, PRUNE1, PGBD4P1, DUSP22, GCSAML, PIP4K2A, MMD, RAB4A, AL356053.1, LGALS12, GRB14, GIPC3, INKA1, LEPROT, DDX11L16, PTCRA, TRBV7-5, TMEM185A, RP11-550F7.1, ZMYND12, ATL1, GSTA6P, RP11-798K23.5, RSU1,
PTPN18, LAMP5, NRGN, ANKDD1B, TBXA2R, ZNF438, LOXHD1, ESAM, SSX2IP, TRAPPC1, PTGS1, RAB11A, GP9, MYZAP, LIPC, NCBP2L, ACSBG1, SLC8A3, RP11-142C4.4, DDX11L10, EHD3, LY6G5C, FKBP1B, LAMTOR1, ACCSL,
MTHFD2L, HTR2A, SMIM3, PCNP, TRIM40, NCOA4, CTDSPL, TSPAN2, GLYATL1, CCT6A2P, TLR5, SBSPON, CRBN, NDUFA5, CDH20, GNB5, SEPTIN5, PCYT1B, BMP6, ANK1, TRPC2, VN1R110P, GET1, SEC14L5, MFSD1,
XXBAC-BPG32J3.20, PDZK1IP1, ST3GAL3, LDLRAP1, TXNL4B, MTRNR2L7, PLAAT1, TRAPPC2, XPNPEP1, CRYL1, DCLRE1A, CDC14B, ILK, DIMT1, PSTPIP2, NIPSNAP3B, OR2B6, MYOM1, RP11-632K20.7, FERMT3, SPDYC, GABARAPL2, F13A1, TMCC2, PADI4,
ASS1P1, GCOM1, WBP2, MTPN, LY6G6D, CTC-435M10.3, NMNAT3, H2AC6, RP1-34B20.4, RBPMS2, PCGF5, SCLT1, ZCCHC17, RAB31, SEPTIN4, TPT1P4, TCTA, LSMEM1, ANO2, SH3TC2, CYB5R1, OR2W3, H1-6, MTRF1L, TRAPPC3L,
NDUFAF4P3, RIOK3, LANCL3, MYCT1, NIFKP3, VAMP7, E2F6P4, RABGAP1L, LPAR5, EFCAB13, CD226, AC006116.27, SCFD2, SKAP2, FAM81B, TTC33, ITGB3BP, ENDOD1, LSM1, JSRP1, FO538757.2, DAMA-236L13.19, TMC3, TMEM50A, CAPN11
